# Polyarthritis, Juvenile, Rheumatoid Factor Negative

Organism: Homo sapiens
Source: DisGeNET, curated associations
Class: Disease or Syndrome

Associated genes (131):
- ACP3 (acid phosphatase 3): score 0.30; CTD; 1 papers
- ADCY7 (adenylate cyclase 7): score 0.30; CTD; 1 papers
- ALOX12 (arachidonate 12-lipoxygenase, 12S type): score 0.30; CTD; 1 papers
- AQP9 (aquaporin 9): score 0.30; CTD; 1 papers
- AREG (amphiregulin): score 0.30; CTD; 1 papers
- RERE (arginine-glutamic acid dipeptide repeats): score 0.30; CTD; 1 papers
- BTG1 (BTG anti-proliferation factor 1): score 0.30; CTD; 1 papers
- C8B (complement C8 beta chain): score 0.30; CTD; 1 papers
- CALD1 (caldesmon 1): score 0.30; CTD; 1 papers
- CD8B (CD8 subunit beta): score 0.30; CTD; 1 papers
- CD14 (CD14 molecule): score 0.30; CTD; 1 papers
- CLU (clusterin): score 0.30; CTD; 1 papers
- CREM (cAMP responsive element modulator): score 0.30; CTD; 1 papers
- CTLA4 (cytotoxic T-lymphocyte associated protein 4): score 0.30; CTD; 1 papers
- DAPK1 (death associated protein kinase 1): score 0.30; CTD; 1 papers
- GADD45A (growth arrest and DNA damage inducible alpha): score 0.30; CTD; 1 papers
- DDIT3 (DNA damage inducible transcript 3): score 0.30; CTD; 1 papers
- HBEGF (heparin binding EGF like growth factor): score 0.30; CTD; 1 papers
- DUSP1 (dual specificity phosphatase 1): score 0.30; CTD; 1 papers
- DUSP2 (dual specificity phosphatase 2): score 0.30; CTD; 1 papers
- DUSP4 (dual specificity phosphatase 4): score 0.30; CTD; 1 papers
- EGF (epidermal growth factor): score 0.30; CTD; 1 papers
- EGR1 (early growth response 1): score 0.30; CTD; 1 papers
- ELF2 (E74 like ETS transcription factor 2): score 0.30; CTD; 1 papers
- CTTN (cortactin): score 0.30; CTD; 1 papers
- ETV6 (ETS variant transcription factor 6): score 0.30; CTD; 1 papers
- FCGR1A (Fc gamma receptor Ia): score 0.30; CTD; 1 papers
- FOS (Fos proto-oncogene, AP-1 transcription factor subunit): score 0.30; CTD; 1 papers
- FOSB (FosB proto-oncogene, AP-1 transcription factor subunit): score 0.30; CTD; 1 papers
- FOSL2 (FOS like 2, AP-1 transcription factor subunit): score 0.30; CTD; 1 papers
- GMPR (guanosine monophosphate reductase): score 0.30; CTD; 1 papers
- GNG11 (G protein subunit gamma 11): score 0.30; CTD; 1 papers
- GP1BB (glycoprotein Ib platelet subunit beta): score 0.30; CTD; 1 papers
- CXCL1 (C-X-C motif chemokine ligand 1): score 0.30; CTD; 1 papers
- H2AC8 (H2A clustered histone 8): score 0.30; CTD; 1 papers
- NRG1 (neuregulin 1): score 0.30; CTD; 1 papers
- HSPA6 (heat shock protein family A (Hsp70) member 6): score 0.30; CTD; 1 papers
- IGF1R (insulin like growth factor 1 receptor): score 0.30; CTD; 1 papers
- IL1RN (interleukin 1 receptor antagonist): score 0.30; CTD; 1 papers
- CXCR2 (C-X-C motif chemokine receptor 2): score 0.30; CTD; 1 papers
- ITGA2B (integrin subunit alpha 2b): score 0.30; CTD; 1 papers
- ITGB5 (integrin subunit beta 5): score 0.30; CTD; 1 papers
- JUN (Jun proto-oncogene, AP-1 transcription factor subunit): score 0.30; CTD; 1 papers
- KCNJ15 (potassium inwardly rectifying channel subfamily J member 15): score 0.30; CTD; 1 papers
- KRAS (KRas proto-oncogene, GTPase): score 0.30; CTD; 1 papers
- LPP (LIM domain containing preferred translocation partner in lipoma): score 0.30; CTD; 1 papers
- SMAD3 (SMAD family member 3): score 0.30; CTD; 1 papers
- MAP2 (microtubule associated protein 2): score 0.30; CTD; 1 papers
- MSN (moesin): score 0.30; CTD; 1 papers
- NR4A2 (nuclear receptor subfamily 4 group A member 2): score 0.30; CTD; 1 papers
- OLR1 (oxidized low density lipoprotein receptor 1): score 0.30; CTD; 1 papers
- OSM (oncostatin M): score 0.30; CTD; 1 papers
- PER1 (period circadian regulator 1): score 0.30; CTD; 1 papers
- PGM5 (phosphoglucomutase 5): score 0.30; CTD; 1 papers
- PLAUR (plasminogen activator, urokinase receptor): score 0.30; CTD; 1 papers
- PLOD2 (procollagen-lysine,2-oxoglutarate 5-dioxygenase 2): score 0.30; CTD; 1 papers
- MAPK1 (mitogen-activated protein kinase 1): score 0.30; CTD; 1 papers
- PROS1 (protein S): score 0.30; CTD; 1 papers
- SLC2A3 (solute carrier family 2 member 3): score 0.30; CTD; 1 papers
- SLC11A1 (solute carrier family 11 member 1): score 0.30; CTD; 1 papers
- STAT3 (signal transducer and activator of transcription 3): score 0.30; CTD; 1 papers
- STIM1 (stromal interaction molecule 1): score 0.30; CTD; 1 papers
- TCF7L2 (transcription factor 7 like 2): score 0.30; CTD; 1 papers
- TFDP1 (transcription factor Dp-1): score 0.30; CTD; 1 papers
- TFPI (tissue factor pathway inhibitor): score 0.30; CTD; 1 papers
- THBS1 (thrombospondin 1): score 0.30; CTD; 1 papers
- TNFAIP6 (TNF alpha induced protein 6): score 0.30; CTD; 1 papers
- TUBB2A (tubulin beta 2A class IIa): score 0.30; CTD; 1 papers
- UBE2E1 (ubiquitin conjugating enzyme E2 E1): score 0.30; CTD; 1 papers
- RNF103 (ring finger protein 103): score 0.30; CTD; 1 papers
- CXCR4 (C-X-C motif chemokine receptor 4): score 0.30; CTD; 2 papers
- NR4A3 (nuclear receptor subfamily 4 group A member 3): score 0.30; CTD; 1 papers
- DYSF (dysferlin): score 0.30; CTD; 1 papers
- H2BC8 (H2B clustered histone 8): score 0.30; CTD; 1 papers
- MAD1L1 (mitotic arrest deficient 1 like 1): score 0.30; CTD; 1 papers
- TNFRSF10C (TNF receptor superfamily member 10c): score 0.30; CTD; 1 papers
- CD83 (CD83 molecule): score 0.30; CTD; 1 papers
- KLF4 (KLF transcription factor 4): score 0.30; CTD; 1 papers
- B4GALT5 (beta-1,4-galactosyltransferase 5): score 0.30; CTD; 1 papers
- PCYT1B (phosphate cytidylyltransferase 1B, choline): score 0.30; CTD; 1 papers
- UBE3C (ubiquitin protein ligase E3C): score 0.30; CTD; 1 papers
- MTSS1 (MTSS I-BAR domain containing 1): score 0.30; CTD; 1 papers
- FCHSD2 (FCH and double SH3 domains 2): score 0.30; CTD; 1 papers
- RHOBTB1 (Rho related BTB domain containing 1): score 0.30; CTD; 1 papers
- PLK2 (polo like kinase 2): score 0.30; CTD; 1 papers
- WASF3 (WASP family member 3): score 0.30; CTD; 1 papers
- FAXDC2 (fatty acid hydroxylase domain containing 2): score 0.30; CTD; 1 papers
- BTG3 (BTG anti-proliferation factor 3): score 0.30; CTD; 1 papers
- PACSIN2 (protein kinase C and casein kinase substrate in neurons 2): score 0.30; CTD; 1 papers
- R3HDM2 (R3H domain containing 2): score 0.30; CTD; 1 papers
- TNIK (TRAF2 and NCK interacting kinase): score 0.30; CTD; 1 papers
- BLTP3B (bridge-like lipid transfer protein family member 3B): score 0.30; CTD; 1 papers
- AVL9 (AVL9 cell migration associated): score 0.30; CTD; 1 papers
- TTLL5 (tubulin tyrosine ligase like 5): score 0.30; CTD; 1 papers
- STAB1 (stabilin 1): score 0.30; CTD; 1 papers
- KAT6B (lysine acetyltransferase 6B): score 0.30; CTD; 1 papers
- MAFF (MAF bZIP transcription factor F): score 0.30; CTD; 1 papers
- TNFAIP8 (TNF alpha induced protein 8): score 0.30; CTD; 1 papers
- SIPA1L1 (signal induced proliferation associated 1 like 1): score 0.30; CTD; 1 papers
- FOXP1 (forkhead box P1): score 0.30; CTD; 1 papers
- ASAP1 (ArfGAP with SH3 domain, ankyrin repeat and PH domain 1): score 0.30; CTD; 1 papers
- MEX3C (mex-3 RNA binding family member C): score 0.30; CTD; 1 papers
- MS4A4A (membrane spanning 4-domains A4A): score 0.30; CTD; 1 papers
- WWOX (WW domain containing oxidoreductase): score 0.30; CTD; 1 papers
- RBM47 (RNA binding motif protein 47): score 0.30; CTD; 1 papers
- FAM20A (FAM20A golgi associated secretory pathway pseudokinase): score 0.30; CTD; 1 papers
- ETNK1 (ethanolamine kinase 1): score 0.30; CTD; 1 papers
- ZFAND3 (zinc finger AN1-type containing 3): score 0.30; CTD; 1 papers
- HERPUD2 (HERPUD family member 2): score 0.30; CTD; 1 papers
- NDEL1 (nudE neurodevelopment protein 1 like 1): score 0.30; CTD; 1 papers
- SH3BGRL2 (SH3 domain binding glutamate rich protein like 2): score 0.30; CTD; 1 papers
- AKAP19 (A-kinase anchoring protein 19): score 0.30; CTD; 1 papers
- MAML2 (mastermind like transcriptional coactivator 2): score 0.30; CTD; 1 papers
- ACRBP (acrosin binding protein): score 0.30; CTD; 1 papers
- AOPEP (aminopeptidase O (putative)): score 0.30; CTD; 1 papers
- MIR22HG (MIR22 host gene): score 0.30; CTD; 1 papers
- SLC22A16 (solute carrier family 22 member 16): score 0.30; CTD; 1 papers
- ANKRD9 (ankyrin repeat domain 9): score 0.30; CTD; 1 papers
- BEND2 (BEN domain containing 2): score 0.30; CTD; 1 papers
- CMTM2 (CKLF like MARVEL transmembrane domain containing 2): score 0.30; CTD; 1 papers
- SIK1 (salt inducible kinase 1): score 0.30; CTD; 1 papers
- RASGEF1B (RasGEF domain family member 1B): score 0.30; CTD; 1 papers
- CAMSAP1 (calmodulin regulated spectrin associated protein 1): score 0.30; CTD; 1 papers
- ZFC3H1 (zinc finger C3H1-type containing): score 0.30; CTD; 1 papers
- APOBEC3A (apolipoprotein B mRNA editing enzyme catalytic subunit 3A): score 0.30; CTD; 1 papers
- C9orf72 (C9orf72-SMCR8 complex subunit): score 0.30; CTD; 1 papers
- JMJD1C (jumonji domain containing 1C): score 0.30; CTD; 1 papers
- NEAT1 (nuclear paraspeckle assembly transcript 1): score 0.30; CTD; 1 papers
- TREML1 (triggering receptor expressed on myeloid cells like 1): score 0.30; CTD; 1 papers
- LILRA5 (leukocyte immunoglobulin like receptor A5): score 0.30; CTD; 1 papers
- MYZAP (myocardial zonula adherens protein): score 0.30; CTD; 1 papers

UMLS: C4552091
